Organism: Danio rerio
Source: Alliance of Genome Resources curated wild-type expression
Aspect: zebrafish anatomy

Genes expressed here (20):
- cyp1a (cytochrome P450, family 1, subfamily A): (Hatching:Long-pec, RNA in situ) PMID:28817646
- ptprb (protein tyrosine phosphatase receptor type b): (Larval:Protruding-mouth, RNA in situ) PMID:23251467
- flt1 (fms related receptor tyrosine kinase 1): (Larval:Protruding-mouth, immunohistochemistry) PMID:18980955
- colec12 (collectin subfamily member 12): (Juvenile:Days 45-89, immunohistochemistry) PMID:22001438
- fli1 (Fli-1 proto-oncogene, ETS transcription factor): (Hatching:Long-pec, RNA in situ) PMID:16174743
- ahr2 (aryl hydrocarbon receptor 2): (Hatching:Long-pec, RNA in situ) PMID:28817646
- cdh5 (cadherin 5): (Hatching:Long-pec, RNA in situ) PMID:15802528
- kdrl (kinase insert domain receptor like): (Hatching:Long-pec, RNA in situ) PMID:22132109; (Hatching:Long-pec, RNA in situ) PMID:17306248
- etsrp (ETS1-related protein): (Hatching:Pec-fin, RNA in situ) PMID:16336046; (Hatching:Long-pec, RNA in situ) PMID:16336046
- klf2a (KLF transcription factor 2a): (Hatching:Long-pec, RNA in situ) PMID:26506092
- engl (endoglin, like): (Hatching:Long-pec, RNA in situ) PMID:22593212
- gtpbp1l (GTP binding protein 1, like): (Hatching:Long-pec, RNA in situ) PMID:36551964
- pdgfrb (platelet-derived growth factor receptor, beta polypeptide): (Hatching:Long-pec, RNA in situ) PMID:24306108; (Larval:Protruding-mouth, RNA in situ) PMID:24306108
- hspg2 (heparan sulfate proteoglycan 2): (Larval:Day 5, RNA in situ) PMID:18426981; (Hatching:Long-pec, immunohistochemistry) PMID:18426981
- aqp8a.1 (aquaporin 8a, tandem duplicate 1): (Larval:Day 4, RNA in situ) PMID:27264560; (Larval:Days 7-13, RNA in situ) PMID:27264560; 4 more
- eng (endoglin): (Hatching:Long-pec, RNA in situ) PMID:28530658
- lrp1aa (low density lipoprotein receptor-related protein 1Aa): (Hatching:Long-pec, RNA in situ) PMID:22777006
- ccl25b (C-C motif chemokine ligand 25b): (Larval:Day 5, RNA in situ) PMID:22842207
- aqp1a.1 (aquaporin 1 (Colton blood group) a, tandem duplicate 1): (Larval:Day 4, immunohistochemistry) PMID:26677259
- cpn1 (carboxypeptidase N subunit 1): (Hatching:Long-pec, RNA in situ) PMID:28500283

Structure: dorsal longitudinal anastomotic vessel
Paired trunk vessels that run medially along the dorsal-most portion of the trunk and post-vent region. The DLAVs are formed by the longitudinal anastomoses of the intersegmental vessels to form a right and left pair of dorsal longitudinal anastomotic vessels. These paired vessels remodel to form a single plexiform vessel beginning at 3dpf continuing until after 7dpf.  The basilar artery connects to the DLAVs at the caudal end of the medulla oblongata.  In the early embryo (2.5-3.5 dpf) the primitive hindbrain channels also connect to the DLAV.
Identifier: ZFA:0005025
Synonyms: DLAV
Parent terms: is a anatomical entity; is a blood vessel; part of axial vasculature; part of trunk vasculature; part of post-vent vasculature
